Gene set: MP_ABNORMAL_CONDITIONED_TASTE_AVERSION_BEHAVIOR
Species: Mus musculus
Database: MSigDB 2026.2.Mm, Mammalian Phenotype Ontology
Description: anomaly in the ability of an animal to learn to avoid food sources that were previously associated with aversive internal stimuli or sickness such as a drug that induces sickness
Exact source: MP:0002805

Members (18):
Ccl2, Slc6a1, Th, Grm7, Ccr5, Lepr, C1ql3, Slc17a6, Ccl3, Grin1, Ppp1r9b, Rin1, Arc, Tbr1, Gabbr1, Ccr2, Pak3, Cacna1b
